# retinitis pigmentosa 48

Organism: Danio rerio
Source: Alliance of Genome Resources disease annotations
Evidence codes: IEA electronic annotation

A retinitis pigmentosa that has material basis in mutation in the GUCA1B gene on chromosome 6p21.1.

Associated genes (1):
- guca1b (guanylate cyclase activator 1B): implicated via orthology, IEA based on GUCA1B (Hsa)

Identifier: DOID:0110382
Synonyms: RP48
Parent terms: is a retinitis pigmentosa
